Organism: Canis lupus familiaris
Source: Gene Ontology annotations
Aspect: biological process
Evidence codes: IEA electronic annotation

Genes annotated directly (1):
- CD34 (CD34 molecule): involved in, IEA

Further genes annotated to more specific terms (1):
PDGFB

GO term: metanephric glomerular mesangial cell differentiation
The process in which relatively unspecialized cells acquire specialized structural and/or functional features that characterize the glomerular mesangial cells of the metanephros as it progresses from its formation to the mature state.
Identifier: GO:0072254
Parent terms: is a glomerular mesangial cell differentiation; is a metanephric mesangial cell differentiation; part of metanephric glomerular mesangium development
Child terms with annotated genes: metanephric glomerular mesangial cell development (1)
